# HP_ABNORMALITY_OF_THE_PINEAL_GLAND

Organism: Homo sapiens
Source: MSigDB 2026.2.Hs, Human Phenotype Ontology

Abnormality of the pineal gland. An anomaly of the pineal gland,a small endocrine gland in the brain that produces melatonin. [https://orcid.org/0000-0002-0736-9199]

Members (20):
- TM2D3 (TM2 domain containing 3)
- PNPLA2 (patatin like domain 2, triacylglycerol lipase)
- MAN2B2 (mannosidase alpha class 2B member 2)
- PSMD12 (proteasome 26S subunit, non-ATPase 12)
- GALNT2 (polypeptide N-acetylgalactosaminyltransferase 2)
- DKC1 (dyskerin pseudouridine synthase 1)
- ABCB4 (ATP binding cassette subfamily B member 4)
- RNU4-2 (RNA, U4 small nuclear 2)
- BPTF (bromodomain PHD finger transcription factor)
- ADNP (activity dependent neuroprotector homeobox)
- INSR (insulin receptor)
- ABCB11 (ATP binding cassette subfamily B member 11)
- NR1H4 (nuclear receptor subfamily 1 group H member 4)
- PRNP (prion protein (Kanno blood group))
- NONO (non-POU domain containing octamer binding)
- VAX1 (ventral anterior homeobox 1)
- KRAS (KRas proto-oncogene, GTPase)
- ATP8B1 (ATPase phospholipid transporting 8B1)
- WDR26 (WD repeat domain 26)
- RAI1 (retinoic acid induced 1)

Exact source: HP:0012680
